Organism: Danio rerio
Source: Alliance of Genome Resources disease annotations
Evidence codes: IEA electronic annotation

Associated genes (20):
- ace (angiotensin I converting enzyme (peptidyl-dipeptidase A) 1): implicated via orthology, IEA based on ACE (Hsa)
- agt (angiotensinogen): implicated via orthology, IEA based on AGT (Hsa)
- ccl38.1 (chemokine (C-C motif) ligand 38, duplicate 1): implicated via orthology, IEA based on CCL2 (Hsa) | marker via orthology, IEA based on CCL2 (Hsa)
- ccl38.6 (chemokine (C-C motif) ligand 38, duplicate 6): implicated via orthology, IEA based on CCL2 (Hsa) | marker via orthology, IEA based on CCL2 (Hsa)
- cd86 (CD86 molecule): implicated via orthology, IEA based on CD86 (Hsa)
- hmox1a (heme oxygenase 1a): marker via orthology, IEA based on HMOX1 (Hsa)
- hmox1b (heme oxygenase 1b): marker via orthology, IEA based on HMOX1 (Hsa)
- igf1 (insulin like growth factor 1): marker via orthology, IEA based on IGF1 (Hsa)
- il1fma (interleukin-1 family member A): implicated via orthology, IEA based on IL1RN (Hsa)
- kng1 (kininogen 1): marker via orthology, IEA based on KNG1 (Hsa)
- mhc2daa (major histocompatibility complex class II DAA gene): implicated via orthology, IEA based on HLA-DQA1 (Hsa)
- mhc2dga (major histocompatibility complex class II DGA gene): implicated via orthology, IEA based on HLA-DQA1 (Hsa)
- plat (plasminogen activator, tissue): marker via orthology, IEA based on PLAT (Hsa)
- pon1 (paraoxonase 1): implicated via orthology, IEA based on PON1 (Hsa)
- si:busm1-194e12.8 (si:busm1-194e12.8): implicated via orthology, IEA based on HLA-DQA1 (Hsa)
- si:ch211-114c12.5 (si:ch211-114c12.5): implicated via orthology, IEA based on MEFV (Hsa)
- si:ch73-54f23.4 (si:ch73-54f23.4): implicated via orthology, IEA based on MEFV (Hsa)
- si:dkey-219e21.2 (si:dkey-219e21.2): implicated via orthology, IEA based on MEFV (Hsa)
- zgc:123107 (zgc:123107): implicated via orthology, IEA based on HLA-DQA1 (Hsa)
- zgc:194990 (zgc:194990): implicated via orthology, IEA based on MEFV (Hsa)

Disease: IgA vasculitis
A hypersensitivity vasculitis that is characterized by purpura (purplish plaques), arthralgia, gastrointestinal upset, and/or glomerulonephritis, and may be related to increased immune response following an infection.
Identifier: DOID:11123
Synonyms: allergic purpura; Anaphylactoid Purpura; autoimmune purpura; Hemorrhagic Vasculitis; Henoch Purpura; Henoch-Schoenlein purpura
Parent terms: is a purpura; is a vascular hemostatic disease; is a hypersensitivity vasculitis
